Organism: Mus musculus
Source: MSigDB 2026.2.Mm, GO biological process

Members (139):
- Arhgap44 (Rho GTPase activating protein 44)
- Shank1 (SH3 and multiple ankyrin repeat domains 1)
- Abhd17b (abhydrolase domain containing 17B)
- Lrp8 (low density lipoprotein receptor-related protein 8, apolipoprotein e receptor)
- Adam10 (a disintegrin and metallopeptidase domain 10)
- Ins2 (insulin II)
- Camk2b (calcium/calmodulin-dependent protein kinase II, beta)
- Bhlhb9 (basic helix-loop-helix domain containing, class B9)
- Cfl1 (cofilin 1, non-muscle)
- Nmnat2 (nicotinamide nucleotide adenylyltransferase 2)
- Nmnat3 (nicotinamide nucleotide adenylyltransferase 3)
- Cux2 (cut-like homeobox 2)
- Dhx36 (DEAH-box helicase 36)
- Lrrk2 (leucine-rich repeat kinase 2)
- Map1a (microtubule-associated protein 1 A)
- Septin7 (septin 7)
- Abi3bp (ABI family member 3 binding protein)
- Il1rapl1 (interleukin 1 receptor accessory protein-like 1)
- Lzts3 (leucine zipper, putative tumor suppressor family member 3)
- Caprin1 (cell cycle associated protein 1)
- Opa1 (OPA1, mitochondrial dynamin like GTPase)
- Abi2 (abl interactor 2)
- Mapre3 (microtubule-associated protein, RP/EB family, member 3)
- Diaph1 (diaphanous related formin 1)
- Arf1 (ARF GTPase 1)
- Psen1 (presenilin 1)
- Atp1a3 (ATPase, Na+/K+ transporting, alpha 3 polypeptide)
- Cask (calcium/calmodulin dependent serine protein kinase)
- Pdlim5 (PDZ and LIM domain 5)
- Prnp (prion protein)
- Homer1 (homer scaffolding protein 1)
- Elmo2 (engulfment and cell motility 2)
- Mfn2 (mitofusin 2)
- Xlr3b (X-linked lymphocyte-regulated 3B)
- Tanc2 (tetratricopeptide repeat, ankyrin repeat and coiled-coil containing 2)
- Xlr4b (X-linked lymphocyte-regulated 4B)
- Kif1a (kinesin family member 1A)
- Nlgn1 (neuroligin 1)
- Lgmn (legumain)
- Caprin2 (caprin family member 2)
- Ube3a (ubiquitin protein ligase E3A)
- Prmt3 (protein arginine N-methyltransferase 3)
- Dnm1l (dynamin 1-like)
- Nedd9 (neural precursor cell expressed, developmentally down-regulated gene 9)
- Pak3 (p21 (RAC1) activated kinase 3)
- Chrna7 (cholinergic receptor, nicotinic, alpha polypeptide 7)
- Apoe (apolipoprotein E)
- Grin3a (glutamate receptor ionotropic, NMDA3A)
- Actr3 (ARP3 actin-related protein 3)
- Ins1 (insulin I)
- Zfp804a (zinc finger protein 804A)
- Fcgr2b (Fc receptor, IgG, low affinity IIb)
- Pten (phosphatase and tensin homolog)
- Ephb2 (Eph receptor B2)
- Abcd1 (ATP-binding cassette, sub-family D member 1)
- Grin2a (glutamate receptor, ionotropic, NMDA2A (epsilon 1))
- Cntnap2 (contactin associated protein-like 2)
- Erbb4 (erb-b2 receptor tyrosine kinase 4)
- Dock4 (dedicator of cytokinesis 4)
- Grm5 (glutamate receptor, metabotropic 5)
- Baiap2 (brain-specific angiogenesis inhibitor 1-associated protein 2)
- Slc30a1 (solute carrier family 30 (zinc transporter), member 1)
- Itpka (inositol 1,4,5-trisphosphate 3-kinase A)
- Hdac6 (histone deacetylase 6)
- Ephb3 (Eph receptor B3)
- Ctnnd2 (catenin delta 2)
- Nlgn3 (neuroligin 3)
- Nefh (neurofilament, heavy polypeptide)
- Dock10 (dedicator of cytokinesis 10)
- App (amyloid beta precursor protein)
- Arhgap32 (Rho GTPase activating protein 32)
- Dctn1 (dynactin 1)
- Igf1r (insulin-like growth factor I receptor)
- Pacsin1 (protein kinase C and casein kinase substrate in neurons 1)
- Epha4 (Eph receptor A4)
- Tanc1 (tetratricopeptide repeat, ankyrin repeat and coiled-coil containing 1)
- Dtnbp1 (dystrobrevin binding protein 1)
- Nmnat1 (nicotinamide nucleotide adenylyltransferase 1)
- Cdc42 (cell division cycle 42)
- Insr (insulin receptor)
- Ppfia2 (protein tyrosine phosphatase, receptor type, f polypeptide (PTPRF), interacting protein (liprin), alpha 2)
- Zfp365 (zinc finger protein 365)
- Kifbp (kinesin family binding protein)
- Mtmr2 (myotubularin related protein 2)
- Dnm3 (dynamin 3)
- Ngef (neuronal guanine nucleotide exchange factor)
- Dbn1 (drebrin 1)
- Ints6 (integrator complex subunit 6)
- Myo5b (myosin VB)
- Smad3 (SMAD family member 3)
- Abcd2 (ATP-binding cassette, sub-family D member 2)
- Eef2k (eukaryotic elongation factor-2 kinase)
- Ckap5 (cytoskeleton associated protein 5)
- Arhgap33 (Rho GTPase activating protein 33)
- Arc (activity regulated cytoskeletal-associated protein)
- Gabrb3 (GABRB3, gamma-aminobutyric acid type A receptor subunit beta 3)
- Ppp1r9a (protein phosphatase 1, regulatory subunit 9A)
- Epha5 (Eph receptor A5)
- Dip2a (disco interacting protein 2 homolog A)
- Vps35 (VPS35 retromer complex component)
- Tiam1 (T cell lymphoma invasion and metastasis 1)
- Grin1 (glutamate receptor, ionotropic, NMDA1 (zeta 1))
- Abl2 (ABL proto-oncogene 2, non-receptor tyrosine kinase)
- Cttn (cortactin)
- Shank3 (SH3 and multiple ankyrin repeat domains 3)
- Ptprd (protein tyrosine phosphatase receptor type D)
- Afdn (afadin, adherens junction formation factor)
- Cdk5r1 (cyclin dependent kinase 5, regulatory subunit 1)
- Wasl (WASP like actin nucleation promoting factor)
- Sipa1l1 (signal-induced proliferation-associated 1 like 1)
- Adcy10 (adenylate cyclase 10)
- Pafah1b1 (platelet-activating factor acetylhydrolase, isoform 1b, subunit 1)
- Zdhhc15 (zinc finger, DHHC domain containing 15)
- Cdk5 (cyclin dependent kinase 5)
- Stau2 (staufen double-stranded RNA binding protein 2)
- Ephb1 (Eph receptor B1)
- Grin2b (glutamate receptor, ionotropic, NMDA2B (epsilon 2))
- Abi3 (ABI family member 3)
- Fyn (Fyn proto-oncogene, Src family tyrosine kinase)
- Wnt7a (WNT family member 7A)
- Pls1 (plastin 1 (I-isoform))
- Xlr4a (X-linked lymphocyte-regulated 4A)
- Srcin1 (SRC kinase signaling inhibitor 1)
- Mfn1 (mitofusin 1)
- Pick1 (protein interacting with C kinase 1)
- Kalrn (kalirin, RhoGEF kinase)
- Rph3a (rabphilin 3A)
- Reln (reelin)
- Dlg4 (discs large MAGUK scaffold protein 4)
- Bcas2 (BCAS2 pre-mRNA processing factor)
- Efna1 (ephrin A1)
- Diaph2 (diaphanous related formin 2)
- Itga3 (integrin alpha 3)
- Gsk3b (glycogen synthase kinase 3 beta)
- Trem2 (triggering receptor expressed on myeloid cells 2)
- Actr2 (actin related protein 2)
- Marcks (myristoylated alanine rich protein kinase C substrate)
- Dvl1 (dishevelled segment polarity protein 1)
- Zmynd8 (zinc finger, MYND-type containing 8)

Gene list: GOBP_NEURON_PROJECTION_ORGANIZATION
neuron projection organization
Exact source: GO:0106027
